# Kurarinone

Organism: Homo sapiens
Source: DSigDB
Evidence: ChEMBL activity

Targets (1):
- BACE1 (beta-secretase 1)
